# Keshan disease

Organism: Xenopus laevis
Source: Alliance of Genome Resources disease annotations
Evidence codes: IEA electronic annotation

A nutritional deficiency that is disease characterized by a cardiomyopathy secondary to selenium deficiency.

Associated genes (4):
- gpx1.S (glutathione peroxidase 1 S homeolog): implicated via orthology, IEA based on GPX1 (Hsa)
- gpx1.L (glutathione peroxidase 1 L homeolog): implicated via orthology, IEA based on GPX1 (Hsa)
- cyp1a1.S (cytochrome P450 family 1 subfamily A member 1 S homeolog): marker via orthology, IEA based on CYP1A1 (Hsa)
- cyp1a1.L (cytochrome P450 family 1 subfamily A member 1 L homeolog): marker via orthology, IEA based on CYP1A1 (Hsa)

Identifier: DOID:0050083
Parent terms: is a cardiomyopathy; is a nutritional deficiency disease; is a Enterovirus Infections
